# ETHCHLORVYNOL

Organism: Homo sapiens
Source: Probes & Drugs

Targets (16):
- GABRA4 (gamma-aminobutyric acid type A receptor subunit alpha4): positive allosteric modulator, positive modulator; drug target
- GABRA3 (gamma-aminobutyric acid type A receptor subunit alpha3): positive allosteric modulator, positive modulator; drug target
- GABRB1 (gamma-aminobutyric acid type A receptor subunit beta1): positive allosteric modulator, positive modulator; drug target
- GABRP (gamma-aminobutyric acid type A receptor subunit pi): positive allosteric modulator, positive modulator; drug target
- GABRB3 (gamma-aminobutyric acid type A receptor subunit beta3): positive allosteric modulator, positive modulator; drug target
- GABRG2 (gamma-aminobutyric acid type A receptor subunit gamma2): positive allosteric modulator, positive modulator; drug target
- GABRD (gamma-aminobutyric acid type A receptor subunit delta): positive allosteric modulator, positive modulator; drug target
- GABRA1 (gamma-aminobutyric acid type A receptor subunit alpha1): positive allosteric modulator, positive modulator; drug target
- GABRG3 (gamma-aminobutyric acid type A receptor subunit gamma3): positive allosteric modulator, positive modulator; drug target
- GABRA5 (gamma-aminobutyric acid type A receptor subunit alpha5): positive allosteric modulator, positive modulator; drug target
- GABRQ (gamma-aminobutyric acid type A receptor subunit theta): positive allosteric modulator, positive modulator; drug target
- GABRB2 (gamma-aminobutyric acid type A receptor subunit beta2): positive allosteric modulator, positive modulator; drug target
- GABRA2 (gamma-aminobutyric acid type A receptor subunit alpha2): positive allosteric modulator, positive modulator; drug target
- GABRE (gamma-aminobutyric acid type A receptor subunit epsilon): positive allosteric modulator, positive modulator; drug target
- GABRA6 (gamma-aminobutyric acid type A receptor subunit alpha6): positive allosteric modulator, positive modulator; drug target
- GABRG1 (gamma-aminobutyric acid type A receptor subunit gamma1): positive allosteric modulator, positive modulator; drug target
